# PPP1R14C

Organism: Homo sapiens
Source: miEAA, NPInter mature

microRNAs (58):
- hsa-miR-10a-3p
- hsa-miR-10b-3p
- hsa-miR-1197
- hsa-miR-1233-3p
- hsa-miR-1264
- hsa-miR-1283
- hsa-miR-1284
- hsa-miR-129-1-3p
- hsa-miR-129-2-3p
- hsa-miR-130a-3p
- hsa-miR-130b-3p
- hsa-miR-196b-3p
- hsa-miR-221-3p
- hsa-miR-2277-3p
- hsa-miR-23a-3p
- hsa-miR-23b-3p
- hsa-miR-26a-1-3p
- hsa-miR-26a-2-3p
- hsa-miR-296-3p
- hsa-miR-300
- hsa-miR-30c-1-3p
- hsa-miR-30c-2-3p
- hsa-miR-3121-3p
- hsa-miR-3128
- hsa-miR-3143
- hsa-miR-3152-3p
- hsa-miR-3174
- hsa-miR-3180-3p
- hsa-miR-3192-5p
- hsa-miR-324-3p
- hsa-miR-326
- hsa-miR-330-3p
- hsa-miR-369-3p
- hsa-miR-373-3p
- hsa-miR-381-3p
- hsa-miR-382-3p
- hsa-miR-4251
- hsa-miR-4280
- hsa-miR-4314
- hsa-miR-485-3p
- hsa-miR-497-3p
- hsa-miR-518c-3p
- hsa-miR-539-5p
- hsa-miR-548c-3p
- hsa-miR-548u
- hsa-miR-549a-3p
- hsa-miR-556-3p
- hsa-miR-578
- hsa-miR-581
- hsa-miR-587
- hsa-miR-593-3p
- hsa-miR-595
- hsa-miR-599
- hsa-miR-605-5p
- hsa-miR-624-3p
- hsa-miR-631
- hsa-miR-656-3p
- hsa-miR-891b
